Organism: Mus musculus
Source: Alliance of Genome Resources curated wild-type expression
Aspect: anatomical structure

Genes expressed here (27):
- Epha4 (Eph receptor A4): (TS27, immunohistochemistry) PMID:24036135; (TS27, knock-in reporter) PMID:24036135
- Cbln4 (cerebellin 4 precursor protein): (TS28, RNA in situ) PMID:16930405
- Prkcd (protein kinase C, delta): (TS28, RNA in situ) PMID:1477958
- Elmo2 (engulfment and cell motility 2): (TS28, RNA in situ) PMID:31521773
- Tacr1 (tachykinin receptor 1): (TS26, immunohistochemistry) PMID:23103168
- Cul5 (cullin 5): (TS28, knock-in reporter) PMID:30269386; (TS26, knock-in reporter) PMID:30269386; 2 more
- Rxfp3 (relaxin family peptide receptor 3): (TS28, RNA in situ) PMID:15351514
- Cbln1 (cerebellin 1 precursor protein): (TS28, RNA in situ) PMID:16930405
- Esr2 (estrogen receptor 2 (beta)): (TS26, immunohistochemistry) PMID:17159139
- Uqcrq (ubiquinol-cytochrome c reductase, complex III subunit VII): (TS28, RNA in situ) PMID:16901643
- Kcnip2 (Kv channel-interacting protein 2): (TS28, RNA in situ) PMID:16112838
- Cbln2 (cerebellin 2 precursor protein): (TS28, RNA in situ) PMID:16930405
- Wfs1 (wolframin ER transmembrane glycoprotein): (TS26, RNA in situ) PMID:24694561
- Phox2b (paired-like homeobox 2b): (TS26, immunohistochemistry) PMID:23103168
- Elmo1 (engulfment and cell motility 1): (TS28, RNA in situ) PMID:31521773
- Prmt8 (protein arginine N-methyltransferase 8): (TS28, RNA in situ) PMID:17512914
- Pls3 (plastin 3 (T-isoform)): (TS28, RNA in situ) PMID:21862448
- Foxp1 (forkhead box P1): (TS27, RNA in situ) PMID:14980377; (TS28, RNA in situ) PMID:14980377
- Ahi1 (Abelson helper integration site 1): (TS28, immunohistochemistry) PMID:18785627
- Tenm3 (teneurin transmembrane protein 3): (TS27, RNA in situ) PMID:37700636; (TS25, RNA in situ) PMID:37700636
- Lsamp (limbic system-associated membrane protein): (TS28, RNA in situ) PMID:24633737; (TS28, knock-in reporter) PMID:24633737
- Kcnip4 (Kv channel interacting protein 4): (TS28, RNA in situ) PMID:16112838
- Kcnip3 (Kv channel interacting protein 3, calsenilin): (TS28, RNA in situ) PMID:16112838
- Sorcs3 (sortilin-related VPS10 domain containing receptor 3): (TS27, RNA in situ) PMID:24715575
- Calb2 (calbindin 2): (TS26, immunohistochemistry) PMID:17159139; (TS24, immunohistochemistry) PMID:17159139
- Adam11 (a disintegrin and metallopeptidase domain 11): (TS28, RNA in situ) PMID:12088751
- Kcnip1 (Kv channel-interacting protein 1): (TS28, RNA in situ) PMID:16112838

Structure: parafascicular nucleus
Identifier: EMAPA:35659
Parent terms: is a brain nucleus; part of intralaminar thalamic group
